Organism: Homo sapiens
Source: Harmonizome dataset GO Biological Process Annotations 2015
Set type: biological process

Genes (56):
AIP, BAX, BID, CHCHD4, COX18, DNAJC19, DNLZ, FBXO7, FIS1, GDAP1, GFER, GRPEL1, GRPEL2, HSP90AA1, HSPA4, HSPA9, MAPK9, MFF, MFN2, MGARP, MOAP1, MTERF4, MTX1, MTX2, MTX3,
NDUFA13, PAM16, PDE2A, PMPCA, PMPCB, SAMM50, SLC25A6, TIMM10, TIMM10B, TIMM13, TIMM17A, TIMM17B, TIMM21, TIMM22, TIMM23, TIMM44, TIMM50, TIMM8A, TIMM8B, TIMM9, TOMM20, TOMM22, TOMM34, TOMM40, TOMM5,
TOMM6, TOMM7, TOMM70, TRNT1, TSPO, YWHAZ

Gene list: establishment of protein localization to mitochondrion
The directed movement of a protein to a specific location in the mitochondrion. (Gene Ontology, GO_0072655)
Link: http://amigo.geneontology.org/amigo/term/GO:0072655
